Organism: Schizosaccharomyces pombe
Source: PomBase single-locus phenotype annotations

Genes whose perturbation gives this phenotype (5):
- gem8 (protein gem8): gem8+ (wild_type, Knockdown, transcript expression level) PMID:33754639
- mpn1 (3'-5'-RNA exonuclease Mpn1): mpn1delta (deletion, transcript expression level) PMID:26213367
- pac1 (double-strand-specific ribonuclease Pac1): pac1-A342T (amino_acid_mutation, Not assayed or wild type, transcript expression level) PMID:10445882
- smn1 (SMN complex subunit Smn1/Gem1): tdSMN (fusion_or_chimera, Not assayed or wild type, transcript expression level) PMID:20400941
- snu2 (ncRNA): snu2delta1 (partial_nucleotide_deletion, Not assayed or wild type, transcript expression level) PMID:1943699; snu2delta3 (partial_nucleotide_deletion, Not assayed or wild type, transcript expression level) PMID:1943699; snu2delta2 (partial_nucleotide_deletion, Not assayed or wild type, transcript expression level) PMID:1943699; 1 more

Phenotype: decreased mature snRNA level
A cell phenotype observed in the vegetative growth phase of the life cycle in which the amount of mature snRNA measured in a cell is lower than normal.
Identifier: FYPO:0004204
Synonyms: decreased mature small nuclear RNA level; decreased mature snRNA level during vegetative growth; reduced mature snRNA level
Parent terms: is a decreased RNA level during vegetative growth; is a altered snRNA or precursor level
